Organism: Homo sapiens
Source: miEAA, GO Annotations indirect mature

microRNAs (284):
hsa-let-7b-5p hsa-miR-106a-5p hsa-miR-1200 hsa-miR-1227-3p hsa-miR-1228-3p hsa-miR-1238-3p hsa-miR-124-3p hsa-miR-1244 hsa-miR-1247-3p hsa-miR-1261 hsa-miR-1273h-5p hsa-miR-129-5p hsa-miR-1292-3p hsa-miR-130a-3p hsa-miR-130b-3p hsa-miR-130b-5p hsa-miR-1323 hsa-miR-142-3p hsa-miR-143-5p hsa-miR-145-5p hsa-miR-149-3p hsa-miR-155-5p hsa-miR-15a-5p hsa-miR-15b-5p hsa-miR-16-5p
hsa-miR-181d-5p hsa-miR-1827 hsa-miR-183-5p hsa-miR-18a-5p hsa-miR-18b-5p hsa-miR-1910-3p hsa-miR-193b-5p hsa-miR-194-5p hsa-miR-195-5p hsa-miR-196a-5p hsa-miR-197-3p hsa-miR-1976 hsa-miR-19b-3p hsa-miR-203b-3p hsa-miR-2053 hsa-miR-21-5p hsa-miR-2115-3p hsa-miR-214-5p hsa-miR-218-5p hsa-miR-219a-5p hsa-miR-24-3p hsa-miR-298 hsa-miR-29b-1-5p hsa-miR-301a-3p hsa-miR-301b-3p
hsa-miR-302c-5p hsa-miR-3064-3p hsa-miR-30b-3p hsa-miR-3123 hsa-miR-3124-3p hsa-miR-3128 hsa-miR-3136-5p hsa-miR-3143 hsa-miR-3165 hsa-miR-3170 hsa-miR-3179 hsa-miR-3182 hsa-miR-3187-3p hsa-miR-3192-5p hsa-miR-3199 hsa-miR-32-3p hsa-miR-325 hsa-miR-335-5p hsa-miR-337-3p hsa-miR-34a-5p hsa-miR-34c-5p hsa-miR-361-5p hsa-miR-3611 hsa-miR-3612 hsa-miR-365a-5p
hsa-miR-365b-5p hsa-miR-3662 hsa-miR-3663-5p hsa-miR-3666 hsa-miR-3675-3p hsa-miR-3680-3p hsa-miR-3682-5p hsa-miR-3689a-3p hsa-miR-3689b-3p hsa-miR-3689c hsa-miR-3691-3p hsa-miR-375-3p hsa-miR-376b-5p hsa-miR-376c-5p hsa-miR-377-3p hsa-miR-378a-3p hsa-miR-378b hsa-miR-378c hsa-miR-378d hsa-miR-378e hsa-miR-378f hsa-miR-378h hsa-miR-378i hsa-miR-383-3p hsa-miR-3919
hsa-miR-3922-5p hsa-miR-3940-3p hsa-miR-3940-5p hsa-miR-3973 hsa-miR-411-5p hsa-miR-422a hsa-miR-424-5p hsa-miR-4263 hsa-miR-4279 hsa-miR-4284 hsa-miR-4295 hsa-miR-4318 hsa-miR-4324 hsa-miR-4328 hsa-miR-4435 hsa-miR-4438 hsa-miR-4439 hsa-miR-4445-5p hsa-miR-4477b hsa-miR-4480 hsa-miR-449a hsa-miR-449b-5p hsa-miR-4505 hsa-miR-4507 hsa-miR-450b-5p
hsa-miR-452-5p hsa-miR-4537 hsa-miR-4539 hsa-miR-454-3p hsa-miR-455-3p hsa-miR-4638-3p hsa-miR-4676-3p hsa-miR-4676-5p hsa-miR-4684-5p hsa-miR-4701-5p hsa-miR-4715-3p hsa-miR-4716-5p hsa-miR-4719 hsa-miR-4720-5p hsa-miR-4722-5p hsa-miR-4727-5p hsa-miR-4728-5p hsa-miR-4735-3p hsa-miR-4735-5p hsa-miR-4738-3p hsa-miR-4753-3p hsa-miR-4756-3p hsa-miR-4768-3p hsa-miR-4775 hsa-miR-4776-3p
hsa-miR-4781-3p hsa-miR-4782-3p hsa-miR-4799-3p hsa-miR-4799-5p hsa-miR-495-5p hsa-miR-497-5p hsa-miR-5001-3p hsa-miR-507 hsa-miR-508-3p hsa-miR-5089-3p hsa-miR-510-3p hsa-miR-514a-5p hsa-miR-5186 hsa-miR-519a-3p hsa-miR-519b-3p hsa-miR-519c-3p hsa-miR-542-3p hsa-miR-544b hsa-miR-548a-5p hsa-miR-548ab hsa-miR-548ad-5p hsa-miR-548ae-5p hsa-miR-548ak hsa-miR-548am-5p hsa-miR-548ao-5p
hsa-miR-548ap-5p hsa-miR-548aq-5p hsa-miR-548ar-5p hsa-miR-548as-5p hsa-miR-548au-3p hsa-miR-548au-5p hsa-miR-548ax hsa-miR-548ay-5p hsa-miR-548b-5p hsa-miR-548bb-5p hsa-miR-548c-3p hsa-miR-548c-5p hsa-miR-548d-5p hsa-miR-548h-5p hsa-miR-548i hsa-miR-548j-5p hsa-miR-548o-3p hsa-miR-548o-5p hsa-miR-548s hsa-miR-548w hsa-miR-548y hsa-miR-552-3p hsa-miR-557 hsa-miR-5579-3p hsa-miR-5585-3p
hsa-miR-5585-5p hsa-miR-5588-5p hsa-miR-5589-5p hsa-miR-559 hsa-miR-561-5p hsa-miR-5693 hsa-miR-575 hsa-miR-576-5p hsa-miR-5787 hsa-miR-588 hsa-miR-590-3p hsa-miR-590-5p hsa-miR-591 hsa-miR-606 hsa-miR-6131 hsa-miR-6134 hsa-miR-618 hsa-miR-628-3p hsa-miR-648 hsa-miR-6499-3p hsa-miR-650 hsa-miR-6509-5p hsa-miR-6511a-5p hsa-miR-6514-3p hsa-miR-6516-5p
hsa-miR-653-5p hsa-miR-660-3p hsa-miR-670-3p hsa-miR-6738-3p hsa-miR-6741-5p hsa-miR-6742-5p hsa-miR-6747-3p hsa-miR-6757-3p hsa-miR-6760-5p hsa-miR-6766-3p hsa-miR-6771-3p hsa-miR-6776-5p hsa-miR-6778-3p hsa-miR-6779-5p hsa-miR-6780a-5p hsa-miR-6785-5p hsa-miR-6789-3p hsa-miR-6790-3p hsa-miR-6791-3p hsa-miR-6793-5p hsa-miR-6799-5p hsa-miR-6811-3p hsa-miR-6817-3p hsa-miR-6821-3p hsa-miR-6829-3p
hsa-miR-6838-5p hsa-miR-6847-3p hsa-miR-6849-3p hsa-miR-6855-5p hsa-miR-6864-5p hsa-miR-6868-5p hsa-miR-6869-5p hsa-miR-6872-3p hsa-miR-6873-3p hsa-miR-6878-5p hsa-miR-6882-5p hsa-miR-6883-5p hsa-miR-6884-3p hsa-miR-7106-5p hsa-miR-7110-3p hsa-miR-7151-3p hsa-miR-7158-3p hsa-miR-7515 hsa-miR-759 hsa-miR-7705 hsa-miR-7856-5p hsa-miR-7977 hsa-miR-802 hsa-miR-8052 hsa-miR-875-5p
hsa-miR-888-3p hsa-miR-892c-3p hsa-miR-9-5p hsa-miR-922 hsa-miR-92a-2-5p hsa-miR-92a-3p hsa-miR-943 hsa-miR-95-5p hsa-miR-98-5p

microRNA set: NADP-retinol dehydrogenase activity (GO:0052650)
